Relations of Homo sapiens KIDINS220 in curated interaction databases, through Pathway Commons

KIDINS220 interacts with ACBD3 (IntAct) [PMID 23572552]; ACTB (IntAct/BioGRID) [PMID 26496610]; AFDN (BioGRID) [PMID 34079125]; ANKFY1 (BioGRID) [PMID 34079125]; ANLN (BioGRID) [PMID 31586073]; AP2B1 (BioGRID) [PMID 34079125]; APLNR (BioGRID) [PMID 33961781]; APP (IntAct) [PMID 30664241]; ARL13B (BioGRID) [PMID 35844135]; ATG9A (BioGRID) [PMID 34369648]; ATP6AP2 (IntAct/BioGRID) [PMID 26496610]; AXL (IntAct/BioGRID) [PMID 35384245]; B4GAT1 (IntAct/BioGRID) [PMID 28514442, 33961781]; BACE2 (BioGRID) [PMID 33961781]; BET1 (IntAct/BioGRID) [PMID 29568061]; C10orf88 (BioGRID) [PMID 33961781]; C11orf52 (BioGRID) [PMID 34079125]; C19orf38 (BioGRID) [PMID 33961781]; C3orf52 (BioGRID) [PMID 33961781]; CAV1 (BioGRID) [PMID 34079125]; CD226 (BioGRID) [PMID 33961781]; CD79B (IntAct/BioGRID) [PMID 28514442, 33961781]; CDC42 (BioGRID) [PMID 31871319]; CDC73 (IntAct/HPRD) [PMID 16169070]; CDH1 (BioGRID) [PMID 25468996].
KIDINS220 interacts with CDH5 (IntAct/BioGRID) [PMID 28514442, 33961781]; CEACAM21 (IntAct/BioGRID) [PMID 26186194, 28514442, 33961781]; CFTR (IntAct) [PMID 36012204]; CGRRF1 (IntAct/BioGRID) [PMID 26186194, 28514442, 33961781]; CHMP4B (BioGRID) [PMID 31586073]; CLEC16A (BioGRID) [PMID 36538041]; CLMP (IntAct/BioGRID) [PMID 28514442, 33961781]; CLSTN1 (BioGRID) [PMID 33961781]; CLTA (BioGRID) [PMID 35271311]; CLTC (IntAct/BioGRID) [PMID 26496610]; CMKLR1 (BioGRID) [PMID 33961781]; CRKL (BioGRID/HPRD) [PMID 15167895, 16284401]; CSF1R (IntAct/BioGRID) [PMID 35384245]; CTNNA1 (BioGRID) [PMID 34079125]; DAG1 (IntAct) [PMID 30914516]; DGCR2 (BioGRID) [PMID 33961781]; DIRAS3 (BioGRID) [PMID 34079125]; DISC1 (IntAct) [PMID 31413325]; DKKL1 (IntAct/BioGRID) [PMID 28514442, 33961781]; DLK1 (BioGRID) [PMID 33961781]; DNAJC1 (BioGRID) [PMID 33957083]; DNAJC5 (BioGRID) [PMID 33957083]; DYRK2 (IntAct) [PMID 32707033]; EBAG9 (BioGRID) [PMID 34079125]; EFNA4 (BioGRID) [PMID 33961781].
KIDINS220 interacts with EGFR (IntAct/BioGRID) [PMID 35384245]; EGLN3 (BioGRID) [PMID 26972000]; EMC1 (BioGRID) [PMID 27342126]; EMD (BioGRID) [PMID 34079125]; EPB41L4A (BioGRID) [PMID 34079125]; EPHA2 (IntAct/BioGRID) [PMID 35384245]; EPHA3 (IntAct/BioGRID) [PMID 35384245]; EPHA5 (IntAct/BioGRID) [PMID 35384245]; ERBB3 (IntAct/BioGRID) [PMID 35384245]; ESR1 (IntAct/BioGRID) [PMID 31527615]; EVA1C (IntAct/BioGRID) [PMID 26186194, 28514442, 33961781]; EZR (BioGRID) [PMID 34079125]; FAF2 (IntAct/BioGRID) [PMID 26186194, 28514442, 33961781]; FGFR2 (IntAct/BioGRID) [PMID 28514442, 33961781, 35384245]; FGFR4 (IntAct/BioGRID) [PMID 35384245]; FHL3 (IntAct/BioGRID) [PMID 32296183]; FLOT1 (BioGRID) [PMID 34079125]; FN1 (IntAct/BioGRID) [PMID 19738201]; FURIN (BioGRID) [PMID 33961781]; GAK (IntAct/BioGRID) [PMID 26496610]; GJA1 (BioGRID) [PMID 34079125]; GJD3 (BioGRID) [PMID 34079125]; GOLT1B (IntAct/BioGRID) [PMID 26496610]; GPR182 (BioGRID) [PMID 33961781]; GSK3A (BioGRID) [PMID 36779422].
KIDINS220 interacts with GSK3B (IntAct/BioGRID) [PMID 29568061, 36779422]; GTSE1 (IntAct/BioGRID) [PMID 26496610]; HIF1AN (IntAct/BioGRID) [PMID 26972000]; HLA-DPA1 (BioGRID) [PMID 26186194, 33961781]; HNRNPL (BioGRID) [PMID 28611215]; HRAS (IntAct) [PMID 30194290]; IL27RA (BioGRID) [PMID 33961781]; KCMF1 (BioGRID) [PMID 29511261]; KCNJ2 (IntAct) [PMID 32541000]; KCNK3 (IntAct) [PMID 36012204]; KIF14 (BioGRID) [PMID 31586073]; KIF20A (BioGRID) [PMID 31586073]; KIF5B (IntAct/BioGRID) [PMID 26496610]; KRAS (IntAct/BioGRID) [PMID 30194290, 34079125]; KRT34 (IntAct/BioGRID) [PMID 32296183]; LAMP1 (IntAct/BioGRID) [PMID 29568061, 34079125]; LAMP2 (BioGRID) [PMID 34079125]; LAMP3 (BioGRID) [PMID 34079125]; LAMTOR1 (BioGRID) [PMID 34079125]; LCK (BioGRID) [PMID 34079125]; LDLRAD4 (BioGRID) [PMID 26186194]; LGALS9 (BioGRID) [PMID 31995728]; LGR4 (BioGRID) [PMID 24639526]; LMBR1L (BioGRID) [PMID 31073040]; LYN (BioGRID) [PMID 34079125].
KIDINS220 interacts with MAGEE1 (IntAct/BioGRID) [PMID 28514442, 33961781]; MANSC1 (IntAct/BioGRID) [PMID 28514442, 33961781]; MARCKS (BioGRID) [PMID 34079125]; MMGT1 (BioGRID) [PMID 27342126]; MOB4 (IntAct/BioGRID) [PMID 16169070]; MRAP2 (IntAct/BioGRID) [PMID 28514442, 33961781]; MYC (IntAct/BioGRID) [PMID 20195357]; MYEF2 (IntAct/BioGRID) [PMID 26496610]; NGFR (BioGRID/HPRD) [PMID 11150334]; NRAS (IntAct/BioGRID) [PMID 30194290, 30639242]; NTRK1 (IntAct/BioGRID/HPRD) [PMID 11150334, 25921289, 35384245]; NTRK2 (IntAct/BioGRID/HPRD) [PMID 15167895, 35384245]; NTRK3 (IntAct/BioGRID/HPRD) [PMID 15167895, 35384245]; NUP155 (BioGRID) [PMID 34079125]; OCLN (BioGRID) [PMID 34079125]; PARD3 (BioGRID) [PMID 34079125]; PARP1 (BioGRID) [PMID 35013556]; PBXIP1 (BioGRID) [PMID 33961781]; PDGFRA (IntAct/BioGRID) [PMID 35384245]; PDHA1 (IntAct/BioGRID) [PMID 29128334]; PFN1 (BioGRID) [PMID 34079125]; PHLPP1 (BioGRID) [PMID 33397691]; PKHD1 (BioGRID) [PMID 34079125]; PLEKHA4 (BioGRID) [PMID 31091453]; PRKD1 (HPRD) [PMID 10998417].
KIDINS220 interacts with PTPN1 (IntAct/BioGRID) [PMID 26496610]; PTPN3 (BioGRID) [PMID 28675297]; RAB11A (IntAct/BioGRID) [PMID 26496610, 34079125]; RAB2A (BioGRID) [PMID 34079125]; RAB35 (BioGRID) [PMID 34079125]; RAB4A (BioGRID) [PMID 34079125]; RAB5C (IntAct/BioGRID) [PMID 26496610]; RAB7A (IntAct/BioGRID) [PMID 26496610, 34432599]; RAB9A (BioGRID) [PMID 34079125]; RAC1 (BioGRID) [PMID 31871319]; RAC2 (BioGRID) [PMID 31871319]; RAC3 (BioGRID) [PMID 31871319]; RHOA (BioGRID) [PMID 31871319]; RHOB (BioGRID) [PMID 31871319, 34079125]; RHOC (BioGRID) [PMID 31871319]; RHOD (BioGRID) [PMID 31871319]; RHOF (BioGRID) [PMID 31871319]; RHOG (BioGRID) [PMID 31871319]; RHOH (BioGRID) [PMID 31871319]; RHOJ (BioGRID) [PMID 31871319]; RHOQ (BioGRID) [PMID 31871319]; RHOU (BioGRID) [PMID 31871319]; RHOV (BioGRID) [PMID 31871319]; RND1 (BioGRID) [PMID 31871319]; RND2 (BioGRID) [PMID 31871319].
KIDINS220 interacts with RND3 (BioGRID) [PMID 31871319]; RNF43 (BioGRID) [PMID 34702444]; RYK (IntAct/BioGRID) [PMID 33961781, 35384245]; SAR1A (BioGRID) [PMID 35844135]; SAR1B (BioGRID) [PMID 35844135]; SEPTIN5 (BioGRID) [PMID 20680483]; SLC25A13 (HPRD) [PMID 16169070]; SNX27 (BioGRID) [PMID 31541095, 34315543]; SOX2 (BioGRID) [PMID 34732716]; STAU1 (BioGRID) [PMID 30948266]; STX4 (BioGRID) [PMID 34079125]; STX6 (BioGRID) [PMID 34079125]; STX7 (BioGRID) [PMID 34079125]; STYK1 (IntAct/BioGRID) [PMID 35384245]; SYNE3 (BioGRID) [PMID 34079125]; TAX1BP1 (BioGRID) [PMID 33545068]; TBXA2R (BioGRID) [PMID 33961781]; TGOLN2 (IntAct/BioGRID) [PMID 29568061]; TIA1 (BioGRID) [PMID 29395067]; TIPARP (BioGRID) [PMID 35439318]; TMEM17 (IntAct/BioGRID) [PMID 26638075]; TMEM74 (BioGRID) [PMID 33961781]; TMEM9 (BioGRID) [PMID 33961781]; TMT1A (BioGRID) [PMID 34079125]; TNFRSF1A (IntAct/BioGRID) [PMID 28514442, 33961781].
KIDINS220 interacts with TRIM67 (BioGRID) [PMID 36215168]; TTYH1 (BioGRID) [PMID 33961781]; TXNDC15 (BioGRID) [PMID 26186194]; UTRN (BioGRID) [PMID 35271311]; VAPA (IntAct/BioGRID) [PMID 26496610]; VCAM1 (IntAct) [PMID 22623428]; VCL (BioGRID) [PMID 34079125]; VIRMA (BioGRID) [PMID 29507755]; VSIG1 (IntAct/BioGRID) [PMID 28514442, 33961781]; VSIG4 (IntAct/BioGRID) [PMID 26186194, 28514442, 33961781]; VSTM1 (BioGRID) [PMID 33961781]; XPR1 (IntAct/BioGRID) [PMID 28514442, 33961781]; ZFPL1 (BioGRID) [PMID 34079125]; ZNF585A (BioGRID) [PMID 26496610]; ZYX (BioGRID) [PMID 34079125].